# Bulimia Nervosa

Organism: Homo sapiens
Source: Enrichr library PhenGenI Association 2021
Set type: genes mapped to variants associated with a trait
Resource: https://www.ncbi.nlm.nih.gov/gap/phegeni

Genes (36):
AGBL1-AS1, EPCIP, TUG1, OLIG2, SMTN, BFSP2-AS1, PERP, PDE8A, EXOC5P1, DAB1, MAPRE1P2, NT5C1B, KLHL8, CCDC69, NUFIP1P1, RNA5SP208, MIR548H2, CATSPER3, PRM1, RNU7-82P, PCDH7, TECRP1, COL23A1, MSRA, CDV3,
CHODL, LINC00052, MIR4431, LARP1BP1, LOC284395, ASB3, LINC01376, NIFKP8, MAGI3, MIR1263, NKAIN3
